IRF2 (interferon regulatory factor 2)
Homo sapiens, ChEA3 tissue library, colon

Content: genes co-expressed with the factor in samples of this tissue

Co-expressed genes (300):
CD53 LITAF PTGES3P1 EVI2B CCR2 FYB1 IL6R GBP2 LAPTM5 HLA-E EVI2A LCP1 VSIR SIGLEC9 PTK2B BTN3A3 IKZF1 ARHGDIB MYD88 PRKCB ARHGAP30 HCLS1 BTN3A1 HCK BTK
BIN2 PTPRC PTPN6 HLA-C GPSM3 WIPF1 TLR8 PLXNC1 CSF2RB HLA-A APBB1IP LYN P2RY13 SASH3 CYTH4 CYBB LILRB2 IGSF6 DOCK2 SP110 P2RY8 NCF2 CDC42SE1 PIK3AP1 MOB3A
CTSS EPSTI1 CD48 PTAFR RGS18 SEMA4D ITM2B ITGAL ARHGAP25 TBXAS1 CERKL THEMIS2 SPI1 TNFRSF1B FMNL1 ITGB7 WAS IFI30 FCGR3A CD300A CLEC4A DOCK8 ALOX5 CD4 VAV1
GIMAP7 SELL LILRB1 PLCB2 NFAM1 SAMD9L LRRK2 STAT5A NCF1B FGR CD40LG TRAC PREX1 ICAM3 IL2RB RASSF5 CELF2 PARVG HVCN1 PIK3CD SLA HRH2 NCF1C TRIM21 DAPP1
LSP1 HLA-B ITGB2 RIPOR2 NADK MBP IRF1 ARHGAP9 LPXN MAX ARHGEF6 PIK3R5 ITGAX RHOG AKNA ADAM8 CORO1A FPR1 SIGLEC5 TMEM71 IFI16 MYO1F OSCAR MNDA JAML
LILRB3 TRBV7-9 MYO1G CD37 ITGAM LAT2 SRGN TRBC2 MXD1 OSTF1 CXCR1 LILRA5 ARRB2 ADGRE5 CPPED1 FCMR TAGAP GIMAP4 PSTPIP1 SLAMF6 IL16 LCP2 JAK3 GCA RAC2
GLT1D1 GLIPR2 TRAT1 C19orf38 RNF149 TMEM140 S1PR4 ATG16L2 RCSD1 LILRA1 TAP1 TRAV21 TRAV14DV4 C16orf54 SUSD6 TRAV8-1 LRRC25 TRAF3IP3 FFAR2 FGD3 SNX20 GBP5 GMFG CLEC7A RASAL3
CXCR2 SECTM1 GIMAP2 TRBC1 RP11-1094M14.8 SLC15A3 RP4-576H24.2 ARAP1 VNN2 TREML2 RASGRP4 FUT7 B2M ADGRG3 INPP5D TRAV12-1 RASSF2 TNFRSF10C DUSP22 PARP9 FAM78A TRAV8-4 PILRA DAZAP2 CD300C
DOK3 ST8SIA4 GPR171 TRGC1 LST1 YPEL3 CD14 FCRLA SIRPB1 CLEC12A LILRA6 ARHGAP45 H3-3A CD3D HLA-DRB1 STAT5B DENND1C MSL3 PSD4 PLEKHO2 HK3 BTN2A1 LY86 TBC1D10C EFHD2
C11orf21 AQP9 NOD2 KLRB1 NCF1 NCKAP1L PPM1M TRBV4-1 APOL2 TINF2 DPEP2 LILRA2 CCNDBP1 UCP2 CD2 TLR2 LCK SSH2 NLRP1 CCR1 TYMP FCGR1BP CX3CR1 TRGV10 NME8
CD1D TRBV6-6 SELPLG RASGRP2 IFNGR2 ZNF467 CFP ZBTB18 NCF4 EVL FRAT1 RGS14 TRGC2 GPR27 ABTB1 HSH2D NLRC4 APOBEC3A LTB RGS19 ZDHHC18 LINGO3 PRAM1 HLA-DOB CSK
IKBKE CLEC4D NFE2 FCN1 STK10 TRAV5 SIRPB2 IL18RAP FOLR3 TRBV12-4 SIGLEC14 ADGRE3 CCR5 NLRC5 FPR2 ETS1 CD8A CPNE5 ALPL SLC46A2 CMTM2 RIN3 RAB37 TNFAIP2 IFNAR2
